Atypical Lipoma
Homo sapiens, DisGeNET, all sources

UMLS: C1266129
Class: Neoplastic Process

Score 0.1 to 0.3 (2):
CDK4 MDM2

Score below 0.1, mostly text-mined (68):
- ATRX (ATRX chromatin remodeler)
- HMGA2 (high mobility group AT-hook 2)
- DAXX (death domain associated protein)
- CDKN2A (cyclin dependent kinase inhibitor 2A)
- H3P10 (H3 histone pseudogene 10)
- AKT1 (AKT serine/threonine kinase 1)
- CPM (carboxypeptidase M)
- TP53 (tumor protein p53)
- FRS2 (fibroblast growth factor receptor substrate 2)
- DDIT3 (DNA damage inducible transcript 3)
- GGT1 (gamma-glutamyltransferase 1)
- GPT (glutamic--pyruvic transaminase)
- IDH1 (isocitrate dehydrogenase (NADP(+)) 1)
- TERT (telomerase reverse transcriptase)
- FANCM (FA complementation group M)
- GGTLC5P (gamma-glutamyltransferase light chain 5 pseudogene)
- GGTLC3 (gamma-glutamyltransferase light chain family member 3)
- GGT2P (gamma-glutamyltransferase 2, pseudogene)
- GGTLC4P (gamma-glutamyltransferase light chain 4 pseudogene)
- ACVR1 (activin A receptor type 1)
- AKT2 (AKT serine/threonine kinase 2)
- BRCA2 (BRCA2 DNA repair associated)
- CEBPA (CCAAT enhancer binding protein alpha)
- CENPC (centromere protein C)
- CHEK1 (checkpoint kinase 1)
- ATN1 (atrophin 1)
- EGFR (epidermal growth factor receptor)
- ERBB2 (erb-b2 receptor tyrosine kinase 2)
- FBL (fibrillarin rRNA 2'-O-methyltransferase)
- MLANA (melan-A)
- FUS (FUS DNA/RNA binding protein)
- GRIN2C (glutamate ionotropic receptor NMDA type subunit 2C)
- HTC2 (hypertrichosis 2 (generalized, congenital))
- HTR1E (5-hydroxytryptamine receptor 1E)
- IDH2 (isocitrate dehydrogenase (NADP(+)) 2)
- IFNA1 (interferon alpha 1)
- IFNA13 (interferon alpha 13)
- IGF1R (insulin like growth factor 1 receptor)
- JUN (Jun proto-oncogene, AP-1 transcription factor subunit)
- MKI67 (marker of proliferation Ki-67)
- DDR2 (discoidin domain receptor tyrosine kinase 2)
- PLIN1 (perilipin 1)
- RAP1A (RAP1A, member of RAS oncogene family)
- TSPAN31 (tetraspanin 31)
- SYT1 (synaptotagmin 1)
- TAFAZZIN (tafazzin, phospholipid-lysophospholipid transacylase)
- TERF2 (telomeric repeat binding factor 2)
- TIMP4 (TIMP metallopeptidase inhibitor 4)
- TYRO3 (TYRO3 protein tyrosine kinase)
- XRCC1 (X-ray repair cross complementing 1)
- CAVIN2 (caveolae associated protein 2)
- TNKS (tankyrase)
- TBPL1 (TATA-box binding protein like 1)
- KNTC1 (kinetochore associated 1)
- YAP1 (Yes1 associated transcriptional regulator)
- RAD51AP1 (RAD51 associated protein 1)
- SMC5 (structural maintenance of chromosomes 5)
- RABGEF1 (RAB guanine nucleotide exchange factor 1)
- NANS (N-acetylneuraminate synthase)
- TERF2IP (TERF2 interacting protein)
- MIB1 (MIB E3 ubiquitin protein ligase 1)
- SAT2 (spermidine/spermine N1-acetyltransferase family member 2)
- SLX4IP (SLX4 interacting protein)
- BMPER (BMP binding endothelial regulator)
- STING1 (stimulator of interferon response cGAMP interactor 1)
- MIR150 (microRNA 150)
- MIR375 (microRNA 375)
- TEN1 (TEN1 subunit of CST complex)
